# ZNF350 (zinc finger protein 350)

Organism: Homo sapiens
Source: ChEA3 tissue library, prostate
Content: genes co-expressed with the factor in samples of this tissue

Co-expressed genes (300):
ZNF528, NFIB, AC074141.3, ZNF577, TXLNGY, ZNF649, TAB3, GK5, PCMTD1, ZNF704, GCC2, GRK3, DDX17, TTC3, DPY19L3, ATP8A1, ZNF814, UTRN, ZNF613, CD302, BEND4, FARP1, MPDZ, ZNF587B, ZNF233,
SYNJ2BP, ARHGEF38, ARID1B, TMEM178B, TPM3P9, PBOV1, ZNF875, N4BP2L2, ABCC4, STEAP4, ZNF587, RBM47, ZNF432, NKTR, SMAD4, ZNF615, SORBS2, PHF21B, ZNF552, OGT, UNC5C, AFF1, CPNE4, PM20D2, GOLGB1,
PARD3B, ZDHHC21, TUT7, TSHZ2, PDLIM5, STON1, LPP, ZNF224, ABCA5, ZNF559-ZNF177, PDE3B, ZNF493, ZBTB20, ZNF761, RP11-64K7.1, PIKFYVE, ZNF226, PIAS2, NSUN7, ELK4, INO80D, ALG13, CFAP44, ZNF841, ZNF585A,
ACSS1, SMARCA2, SLC25A27, CSGALNACT1, FBXO25, ZKSCAN1, CCSER1, HOOK3, NOTCH2NLA, SHPRH, ZNF439, PHC3, USF3, LRCH1, RP11-124L9.2, PPM1H, HOMER2, INTS6, LRRTM2, AC092881.1, RAB3IP, RP11-1023L17.1, CPLANE1, FAM13C, CHN2,
LONRF2, TVP23C, KLK2, MTMR10, ZFP14, N4BP2, BMPR1B, PFN1P2, PAPPA, TRIM13, TNRC6B, SECISBP2, POU5F2, HLA-DQA1, GOLGA4, LRP2BP, GNE, UBN2, ARFGEF3, MYO9A, ZNF235, ZNF33A, FBXL20, GPM6B, LRRN3,
CHD6, BLTP1, NHLRC2, C9orf152, TRGC1, RORA, CFLAR, RGS17, ARHGAP12, BRAF, ZNF33B, ZNF606, PLEKHA5, RALGAPA2, CA5B, TPO, TRPM8, PSMG4, PPP1R9A, RP11-188C12.2, ABI2, RP11-226E21.4, EFCAB13, ZNF737, ENTPD5,
PARP11, SYT17, PSMD10P1, RP11-437B10.1, BBIP1, PNISR, TET2, UTY, TIGD1, WDR27, CCDC125, PLA2R1, ZMAT1, ENOSF1, RP11-225N10.3, FOXP1, ARL17B, CRYBG1, XBP1, RGPD6, ZNF417, ATP11B, MBD5, NIPAL2, FGF13,
NEK3, PLA2G7, BRWD1, EFHC1, CC2D2A, ZNF280D, ZNF880, NHLRC3, RGPD5, CBR4, ZNF626, HSPD1P11, ZNF586, UNC80, ARHGEF7, ZNF506, FRMD4A, ANKRD36, ZNF662, HERC2P9, ZNF765, DOP1B, ZNF652, GARRE1, CGNL1,
PARP8, ZNF549, ZNF562, VPS13C, LRRC37A3, KDM5D, FNTA, SMAD9, CATSPER2, GOLM1, FAM47E, SMAD2, GNAQ, NOPCHAP1, CTD-2553L13.7, PCCA, B4GALNT2, ZNF292, RP11-393I2.2, ICA1L, BAZ2B, ERVW-1, RAB3B, CNTNAP2, MDM4,
RP11-474L11.5, AHI1, SENP6, FNIP2, TBCK, TAS2R30, GARNL3, MAPK10, SLC22A5, PBX3, USP34, ZNF321P, DMXL1, CSPG4P12, RFX3, THADA, ZNF708, SLC2A10, MAML3, ZNF667, NPHP3, AAK1, ATP2C1, DNAJC10, SLC22A23,
SMG1, EIF2AK2, MPV17L, CUX2, RP11-274B21.1, MRTFB, KIF5C, TSC22D1, SEC22C, GSAP, PDZRN3, CENPC, FAM241A, APOL4, ESRRG, NPIPB4, WDR74, FRK, CDRT4, COG3, ZNF614, MKLN1, LHFPL5, BICD1, GCNT1,
AFDN, HHIP, GPR22, PTGR3, ATP7B, ATXN3, RP11-1264N5.1, SMG1P1, FMN1, SLC35A3, CARD8, ADPGK, LRCH3, ZNF43, NAIP, AGO3, GTF2IRD2, ATXN1, CCDC149, CLN5, NUDT4, ZBTB44, ITPR1, ERG, WDFY3
